microRNA set: MB
Species: Homo sapiens
Database: miEAA, NPInter mature

microRNAs (38):
hsa-miR-3166 hsa-miR-3185 hsa-miR-488-3p hsa-miR-3170 hsa-miR-1287-5p hsa-miR-1224-3p hsa-miR-302f hsa-miR-34a-3p hsa-miR-569 hsa-miR-589-3p hsa-miR-1278 hsa-miR-125a-3p hsa-miR-377-3p hsa-miR-544b hsa-miR-125b-2-3p hsa-miR-92a-2-5p hsa-miR-922 hsa-miR-128-3p hsa-miR-657 hsa-miR-1915-3p hsa-miR-483-3p hsa-miR-618 hsa-miR-3180-3p hsa-miR-92a-1-5p hsa-miR-1910-5p
hsa-miR-650 hsa-miR-423-3p hsa-miR-25-3p hsa-miR-608 hsa-miR-367-3p hsa-miR-575 hsa-miR-330-3p hsa-miR-2355-5p hsa-miR-105-3p hsa-miR-2115-3p hsa-miR-135a-5p hsa-miR-1913 hsa-miR-135b-3p
